IST-SL1
Homo sapiens, Harmonizome dataset COSMIC Cell Line Gene Mutation Profiles

disease: carcinoma, small cell (Cell Line Ontology, CLO_0006974)

Set type: cell line
Association: gene-cell line associations by mutation of gene in cell line
Measurement: gene mutation by data aggregation

Genes (511):
CXCR4 CYP2C8 LIPE FRG1BP ADAM23 OR51A4 ADGRG7 FAM204A USO1 CLK3 CEP170B ZC3H13 SCN9A WRN PHKG2 RRP1 CDH22 BTNL8 MOCOS ANKAR CEACAM5 TMPRSS3 DECR2 SYCP1 MUC12
CLN8 BCS1L TGFBR1 ZNF709 OR5F1 PSG5 MMP16 DNAH6 KIAA1614 KRT33B AHDC1 LRRC28 AZGP1 COL7A1 SRMS C1QTNF9 GPATCH2 SYT4 POR CHTF18 ART5 FMN2 PIEZO1 LRP1B DET1
ABCC8 NOX5 MYO7B C4A HNRNPDL ANK2 BUB1 MAGEB4 SEC16A UBE2D1 CRIP3 SLC6A19 PSMC3IP FZD3 SLC18A3 ZNF451 ART4 CD163L1 GRHL1 OR5B17 CUBN PRKCG PPIAL4G TLCD2 RNASE10
OR1J4 ZFAND2B TIMD4 TP63 H3C10 SKA2P1 KIAA1671 EPG5 RBP5 KLHL26 EBLN2 PRF1 TECPR2 RB1 RNF10 PDE4C SLFN12L PDE4DIP ANO1 TRAPPC8 CRLF1 CENPI AGRP ZNF585B FAM3D
MYO9A SLC25A18 STK24 HSD3B1 HDC MYCBPAP MYOM1 TNRC18 ASB9 SLC6A15 NLRP2 ATP6V0A1 NELL2 KIR3DL2 KANK1 OR6Y1 DYM ZGPAT TTC7B NIPSNAP2 ARHGAP18 CEP290 ANGPTL3 TAS2R5 RBM12
ARID3B CCL11 MAGEC3 SVIL MATR3 GRM8 PSMC1 SPATA31D1 UPF1 HMCN1 CARD11 TGIF2LX PPP1R10 RPS27 EGLN3 TEN1 SHE GABRR2 SCT ECPAS CDCA7L MAP3K21 OBSCN USP47 CBLIF
GRHPR PRDM11 SYNJ1 KANK3 CACNG5 FAP OR1L6 SLC12A9 SIPA1L1 FBN3 PARD3B KRTAP4-5 ZDHHC5 FN1 USP3 SPIRE1 MTMR7 COL5A3 FILIP1L BSND MYO10 AKAP13 PRR12 OR4X1 SLC9A3
HEATR4 INVS USP37 REXO1 PTGS1 GPR15 ADGRG4 SLC33A1 ZFPL1 INPP5D RGPD2 OR52E4 CHD2 SLIT3 GJA3 ZNF568 DSG4 CTDP1 NUMBL PLA2G4F NCDN KRT39 PPP1R7 SIGIRR DYTN
EEF1DP1 TEP1 MUC16 SPTA1 CNGA2 TCP10L3 CHIT1 CYB5R2 COL6A2 F8 OR10J1 PIGZ MECP2 MTUS2 NAGLU NHSL1 CHAF1A ANK1 OR6V1 ZSWIM5 PIK3CG ITGB2 EXTL3 ELMO1 PPP6R3
PNPLA3 KRT40 MUC5B SEC23IP ARID4B HOXB3 FAM157A C4B DNMT3A ITPKC KLHL4 SMTN C1QL4 MUC19 ACRBP TAF2 OTC NR2F6 KRT8P11 BPI ADTRP RABEPK RNF213 GPR39 KIF5A
ACP5 EXD3 IGF1 ADIPOQ SAP130 ZNF133 PARD3 TFEB FLT3 ADCY10 SLC6A1 DPEP2 ZSCAN20 SNX30 ACACB ABI3BP ARHGEF18 FCRL6 MMP10 RUNX2 LMF1 SLC30A5 SPATA3 LZTS1 AIM2
RABGAP1L SH2D4A ARFGAP2 CD200 BMP2KL ABCA12 RPS25 RHBDD3 ACE MROH2A OR9K2 ERC2 PYCR2 ASIC3 TTYH1 SEMA5B SYNE1 MACF1 CTSS RYR2 SLC16A6 PPP1R12C USP29 ZFHX4 SHROOM4
IPO9 ANO2 ZNF281 CCL4 EYA4 LDB3 CEP350 ASNSD1 KRT25 ABCA7 SKOR1 EPX CT45A5 GOLGA6A TIMM17A RASSF8 MYO18A STXBP4 PDS5B LAMTOR2 CNTNAP4 ISL1 APBB1IP MON1A KRT16
CRACR2A CNOT1 TP73 LPA ZNF337 FCHO2 KRTAP10-2 TSLIG3B PFKFB2 WDR17 APRT ZSCAN5B KIAA1755 ARMCX3 OSBP PCDHGA1 SYTL2 CCAR2 DCC MED8 PLEKHG2 MYT1 OPN1SW RXFP3 KAT5
CCDC7 AHCTF1 NRL ZNF419 OR8H3 SLC6A4 UNC5C PALMD GLCE SCAND3 LRRIQ3 CEMIP ITPR2 OR8J3 ADHFE1 CNTNAP3 RRAGC CCDC77 CRYBG1 ZNF564 OMA1 EPHB1 IGFN1 SPATA31D4 SULT1A1
OCEL1 FRG1 OR4C16 CSPG4 SRRM2 PLK1 PHF20 ZNF471 ARFGEF2 INO80E ZDBF2 TEAD1 INPP5E KCTD5 SALL3 MT1M CFAP46 ROS1 ARHGEF17 DNAJA4 MIA3 MYH1 POLQ FBLN7 GGT1
HAL ANAPC7 ZNF142 TLR8 OR52N1 IL22RA1 UACA OR4C11 CUL7 NAALADL1 HOXD3 PARP10 MCM8 IGSF10 STOX2 RRS1 IGLON5 ACSM5 TFAP2D OSBPL11 JAM3 ACY3 OR2T34 OR4D6 AARS1
CSMD1 SGMS2 IL2RB CYLC2 WIPI2 TRIM22 OR1I1 SPEG ITLN1 MSN EXOC3L1 ANKRD36C API5 TTN ATM WASHC2C COL6A1 OLFM3 PRKD2 H1-5 RECK ZBBX CETP SLC16A14 AADAC
CAMSAP3 GNE HP PDHX SYBU ATP2B3 PKP2 ZMAT5 CDC42BPG KIF6 AFTPH TSPOAP1 SFXN2 CLEC4F ZRANB1 DAAM2 CPT1A DNAH3 MUC5AC DQX1 RHOT2 PRKDC SIVA1 CNOT12 LOC342541
ANK3 ERBB2 MKI67 TLR4 CDK11B PMM1 TRIB1 TAF1L CCDC86 CCDC97 NHLH1 DPH6 ITPRIPL1 EOGT MCC MUC17 MYO15A DNAH7 SLC8A3 CARD14 OR1J1 PLEKHM3 OBSL1 ANKRD39 SCN1A
C7 PIWIL2 NLRP10 PM20D1 OPRM1 PPARGC1B MYH14 DLX5 EBF3 RAPGEFL1 MUC4
